# Ctnnb1 (catenin beta 1)

Organism: Mus musculus
Source: TransmiR v3, literature

Activated microRNAs (3):
- mmu-mir-211: PMID 25727520
- mmu-mir-142: ST2, ChIP, Luciferase reporter assay; PMID 32700780
- mmu-mir-146a: bone marrow mesenchymal stem cells, ChIP; PMID 36985977
